# SNURF

Organism: Homo sapiens
Source: miEAA, NPInter mature

microRNAs (105):
hsa-miR-103a-2-5p, hsa-miR-107, hsa-miR-1179, hsa-miR-1184, hsa-miR-1227-3p, hsa-miR-1236-3p, hsa-miR-126-3p, hsa-miR-1263, hsa-miR-128-3p, hsa-miR-1285-3p, hsa-miR-1286, hsa-miR-1293, hsa-miR-1298-5p, hsa-miR-1301-3p, hsa-miR-132-3p, hsa-miR-137-3p, hsa-miR-139-3p, hsa-miR-140-3p, hsa-miR-144-3p, hsa-miR-148a-3p, hsa-miR-15a-3p, hsa-miR-15b-3p, hsa-miR-16-1-3p, hsa-miR-181b-5p, hsa-miR-181c-3p,
hsa-miR-181d-5p, hsa-miR-1825, hsa-miR-18a-3p, hsa-miR-18b-3p, hsa-miR-1909-3p, hsa-miR-1914-3p, hsa-miR-1915-3p, hsa-miR-192-3p, hsa-miR-195-3p, hsa-miR-200b-3p, hsa-miR-200c-3p, hsa-miR-20a-3p, hsa-miR-21-3p, hsa-miR-212-3p, hsa-miR-219a-1-3p, hsa-miR-22-3p, hsa-miR-2278, hsa-miR-2355-5p, hsa-miR-27a-3p, hsa-miR-27b-3p, hsa-miR-302f, hsa-miR-31-3p, hsa-miR-3116, hsa-miR-3126-3p, hsa-miR-3198,
hsa-miR-3202, hsa-miR-320e, hsa-miR-323a-3p, hsa-miR-330-3p, hsa-miR-33b-3p, hsa-miR-34c-3p, hsa-miR-370-3p, hsa-miR-412-3p, hsa-miR-424-3p, hsa-miR-4254, hsa-miR-4271, hsa-miR-429, hsa-miR-4304, hsa-miR-4309, hsa-miR-4328, hsa-miR-433-3p, hsa-miR-449a, hsa-miR-449b-3p, hsa-miR-490-3p, hsa-miR-491-3p, hsa-miR-496, hsa-miR-497-3p, hsa-miR-505-3p, hsa-miR-509-3-5p, hsa-miR-509-3p,
hsa-miR-515-3p, hsa-miR-519e-3p, hsa-miR-541-3p, hsa-miR-544b, hsa-miR-548m, hsa-miR-548v, hsa-miR-556-3p, hsa-miR-561-3p, hsa-miR-563, hsa-miR-577, hsa-miR-580-3p, hsa-miR-582-3p, hsa-miR-586, hsa-miR-598-3p, hsa-miR-612, hsa-miR-625-3p, hsa-miR-629-3p, hsa-miR-636, hsa-miR-646, hsa-miR-647, hsa-miR-654-3p, hsa-miR-656-3p, hsa-miR-657, hsa-miR-663b, hsa-miR-671-3p,
hsa-miR-765, hsa-miR-766-3p, hsa-miR-873-5p, hsa-miR-877-3p, hsa-miR-9-3p
